# 2'-Deoxycytidine diphosphate (HMDB01245)

Organism: Homo sapiens
Source: Enrichr library HMDB Metabolites
Set type: enzymes and proteins linked to a metabolite
Resource: http://www.hmdb.ca/downloads

Genes (12):
UCK1 NME7 UCK2 RRM2B UCKL1 RRM1 NME1 NME4 RRM2 NME2 LOC129607 NME6
